Organism: Homo sapiens
Source: Harmonizome dataset CTD Gene-Disease Associations
Set type: disease
Association: gene-disease associations by manual literature curation
Measurement: association by literature curation

Genes (141):
TRH, CCK, FOS, JUN, TNF, CYP3A4, MAPK3, MAPK1, GABRA1, PRL, CRH, BDNF, GABRG2, ABCB1, NR3C1, CASP3, DRD2, NPY, GSK3B, SLC22A2, ICAM1, RELA, IL1B, NOS2, NR1I2,
OPRM1, CASP8, TH, MAPK8, GRIN2A, NFKB1, EGR1, FAS, IL6, SOD2, MPO, PENK, GABRB2, JUNB, BCL2, CAT, DRD1, PDYN, NFKBIA, LHB, CXCL8, GAD1, BCL2L1, CYP2D6, GABRB1,
GABRA6, GRIN2B, OXT, REN, GRIA3, GABRB3, GRIK2, POMC, IFNG, CALR, PER1, BAX, GABRD, NPPA, GRIA1, CNR1, SLC22A3, STAT3, OPRK1, IL1A, IL2, ADORA2A, FOXO1, NFE2L2, TP53,
HMOX1, AKT1, ADCY8, POLR2F, CYP1A2, GRIA2, HTR3A, IL4, AVP, CYP1A1, SULT1A1, GRIK5, SLC17A7, SLC17A6, VEGFA, PPP3CA, DUSP1, RB1, TAC1, HSPA1A, IL10, GAL, POR, RXRG, PCK1,
PPP1R1B, NR1I3, HMGCS1, GABRA4, GPT, IGF1, HSP90AA1, AGT, PRKCG, INS, CREB1, GFAP, CCL2, NEFH, NOS1, CDK5, HIGD1A, GLDC, CXCL1, SLC22A1, PRKACB, GABRA2, TNFRSF1A, PRKCA, MBP,
FSHB, HMGCS2, MAP2K1, PLAT, REM2, CYP2C19, ABCC3, TLR4, PIK3R1, CLU, MYC, GRIN2C, CSNK2A1, ABCC2, GRIN1, RGS2

Gene list: Unconsciousness
Link: http://ctdbase.org/detail.go?type=disease&acc=MESH:D014474
